Hyperlipidemia, Combined, 1
Homo sapiens, Rat Genome Database disease ontology annotations

Identifier: DOID:9005097
Synonyms: FCHL1; Hyperlipidemia, Familial Combined, 1; HYPLIP1
Parent terms: is a familial combined hyperlipidemia
Evidence codes: IAGP association of genotype and phenotype

Genes annotated directly (1):
- USF1 (upstream transcription factor 1): susceptibility, IAGP from OMIM
